Phenotype: cognition
Species: Danio rerio
Database: ZFIN single-gene phenotypes, by affected structure or process
Description: The operation of the mind by which an organism becomes aware of objects of thought or perception; it includes the mental activities associated with thinking, learning, and memory.
Identifier: GO:0050890
Parent terms: is a nervous system process
Child terms with annotated genes: learning or memory (74)
Aspect: biological process

Genes whose perturbation gives this phenotype (3):
- tp53 (tumor protein p53): (decreased rate of continuous process) tp53<zdf1/zdf1>; sqPJR1Tg ZDB-PUB-210207-2
- cln8 (CLN8 transmembrane ER and ERGIC protein): (decreased process quality) cln8<irc2/irc2> (AB) ZDB-PUB-250111-3
- adgrl3.1 (adhesion G protein-coupled receptor L3.1): (process quality) adgrl3.1<zf3892/zf3892> (AB) ZDB-PUB-241115-8

Further genes annotated to more specific terms (73):
- ache (acetylcholinesterase (Yt blood group))
- akt3a (AKT serine/threonine kinase 3a)
- akt3b (AKT serine/threonine kinase 3b)
- ap2s1 (adaptor related protein complex 2 subunit sigma 1)
- astn1 (astrotactin 1)
- bcl11ba (BCL11 transcription factor B a)
- bcl11bb (BCL11 transcription factor B b)
- cacna1c (calcium voltage-gated channel subunit alpha1 C)
- cacna2d3 (calcium channel, voltage dependent, alpha2/delta subunit 3)
- cacnb2a (calcium voltage-gated channel auxiliary subunit beta 2a)
- cacnb2b (calcium voltage-gated channel auxiliary subunit beta 2b)
- cdh16 (cadherin 16, KSP-cadherin)
- chrm4a (cholinergic receptor, muscarinic 4a)
- chrm4b (cholinergic receptor, muscarinic 4b)
- chst12a (carbohydrate sulfotransferase 12a)
- chst12b.1 (carbohydrate sulfotransferase 12b, tandem duplicate 1)
- clcn3 (Cl-/H+ antiporter 3)
- cnnm2a (cyclin and CBS domain divalent metal cation transport mediator 2a)
- cnnm2b (cyclin and CBS domain divalent metal cation transport mediator 2b)
- csmd1a (CUB and Sushi multiple domains 1a)
- divat
- dnmt3aa (DNA methyltransferase 3 alpha a)
- dnmt3ab (DNA methyltransferase 3 alpha b)
- elfn1a (extracellular leucine rich repeat and fibronectin type III domain containing 1a)
- elfn1b (extracellular leucine rich repeat and fibronectin type III domain containing 1b)
- ep300a (EP300 lysine acetyltransferase a)
- ep300b (EP300 lysine acetyltransferase b)
- fcsk (fucose kinase)
- fgt
- fmr1 (fragile X messenger ribonucleoprotein 1)
- gigyf2 (GRB10 interacting GYF protein 2)
- gpm6aa (glycoprotein M6Aa)
- gpm6ab (glycoprotein M6Ab)
- gramd1ba (GRAM domain containing 1Ba)
- grhd
- gria1a (glutamate ionotropic receptor AMPA type subunit 1a)
- gria1b (glutamate ionotropic receptor AMPA type subunit 1b)
- grin2aa (glutamate ionotropic receptor NMDA type subunit 2A a)
- grin2ab (glutamate ionotropic receptor NMDA type subunit 2A b)
- hcn1 (hyperpolarization activated cyclic nucleotide gated potassium channel 1)
- ireb2 (iron responsive element binding protein 2)
- kcna1a (potassium voltage-gated channel subfamily A member 1a)
- lpar3 (lysophosphatidic acid receptor 3)
- mad1l1 (mitotic arrest deficient 1 like 1)
- man2a2 (mannosidase, alpha, class 2A, member 2)
- mmp16a (matrix metallopeptidase 16a (membrane-inserted))
- mmp16b (matrix metallopeptidase 16b (membrane-inserted))
- nf1a (neurofibromin 1a)
- nf1b (neurofibromin 1b)
- ntm (neurotrimin)
- oidia
- pappaa (pregnancy-associated plasma protein A, pappalysin 1a)
- pcxa (pyruvate carboxylase a)
- per1b (period circadian clock 1b)
- prnprs3 (prion protein, related sequence 3)
- rgs6 (regulator of G protein signaling 6)
- rof
- satb1a (SATB homeobox 1a)
- satb1b (SATB homeobox 1b)
- sbno1 (strawberry notch homolog 1 (Drosophila))
- shisa9a (shisa family member 9a)
- shisa9b (shisa family member 9b)
- slc32a1 (solute carrier family 32 member 1)
- snap91a (synaptosome associated protein 91a)
- syngap1a (synaptic Ras GTPase activating protein 1a)
- syngap1b (synaptic Ras GTPase activating protein 1b)
- tcf4 (transcription factor 4)
- tle3a (TLE family member 3, transcriptional corepressor a)
- tle3b (TLE family member 3, transcriptional corepressor b)
- tsnare1 (T-SNARE Domain Containing 1)
- uinh
- zdhhc15b (zDHHC palmitoyltransferase 15b)
- zdhhc17 (zDHHC palmitoyltransferase 17)
